Organism: Gallus gallus
Source: miEAA, miRBase Seed family mature

microRNAs (1):
- gga-miR-216a

microRNA set: AAUCUCA
